pancreatic intraductal papillary-mucinous neoplasm
Caenorhabditis elegans, Alliance of Genome Resources disease annotations

A pancreatic cancer that is characterized as a slow-growing epithelial neoplasm with ductal differentiation that arises from the exocrine pancreas and grows mostly within the pancreatic ducts.

Identifier: DOID:7575
Synonyms: IPMN
Parent terms: is a malignant exocrine pancreas neoplasm
Evidence codes: IEA electronic annotation

Associated genes (2):
- akt-2 (Serine/threonine-protein kinase akt-2): implicated via orthology, IEA based on AKT1 (Hsa)
- akt-1 (Serine/threonine-protein kinase akt-1): implicated via orthology, IEA based on AKT1 (Hsa)
